GO term: molybdopterin adenylyltransferase activity
Species: Xenopus laevis
Database: Gene Ontology annotations
Description: Catalysis of the reaction ATP + molybdopterin = diphosphate + adenylyl-molybdopterin.
Identifier: GO:0061598
Parent terms: is a adenylyltransferase activity
Aspect: molecular function
Evidence codes: IEA electronic annotation

Genes annotated directly (2):
- gphn.L (gephyrin L homeolog): enables, IEA
- gphn.S (gephyrin S homeolog): enables, IEA
